# positive regulation of regulatory T cell differentiation (GO:0045591)

Organism: Mus musculus
Source: miEAA, GO Annotations indirect mature

microRNAs (23):
- mmu-miR-205-5p
- mmu-miR-1192
- mmu-miR-298-5p
- mmu-miR-127-3p
- mmu-miR-34c-5p
- mmu-miR-709
- mmu-miR-3084-3p
- mmu-miR-34b-5p
- mmu-miR-495-3p
- mmu-miR-29b-2-5p
- mmu-miR-210-3p
- mmu-miR-26a-5p
- mmu-miR-125b-5p
- mmu-miR-9-5p
- mmu-miR-130b-3p
- mmu-miR-129-5p
- mmu-miR-34a-5p
- mmu-miR-155-3p
- mmu-miR-125a-5p
- mmu-miR-712-5p
- mmu-miR-155-5p
- mmu-miR-450a-5p
- mmu-miR-181b-5p
